# Inertia

Organism: Homo sapiens
Source: Human Phenotype Ontology gene annotations

Reduction of goal-directed behaviors linked to the impairment in frontal executive functions (planning of an action for example).

Genes with this phenotype in their diseases (5):
- ATXN1 (ataxin 1): Spinocerebellar ataxia type 1 (ORPHA:98755, frequent)
- FMR1 (fragile X messenger ribonucleoprotein 1): Fragile X-associated tremor/ataxia syndrome (ORPHA:93256, very frequent)
- JPH3 (junctophilin 3): Huntington disease-like 2 (OMIM:606438, 1/1)
- PANK2 (pantothenate kinase 2): Atypical pantothenate kinase-associated neurodegeneration (ORPHA:216873, occasional)
- PRKAR1B (protein kinase cAMP-dependent type I regulatory subunit beta): PRKAR1B-related neurodegenerative dementia with intermediate filaments (ORPHA:412066, frequent)

Identifier: HP:0030216
Parent terms: is a Abnormal diminished volition
